thymine transport
Macaca mulatta, Gene Ontology annotations

The directed movement of thymine, 5-methyluracil, into, out of or within a cell, or between cells, by means of some agent such as a transporter or pore.

Identifier: GO:0035364
Synonyms: 5-methyluracil transport; thymine transmembrane transport
Parent terms: is a pyrimidine nucleobase transport
Aspect: biological process
Evidence codes: IBA biological aspect of ancestor; IEA electronic annotation

Genes annotated directly (1):
- SLC29A2 (solute carrier family 29 member 2): involved in, IBA; IEA
